peritonitis
Homo sapiens, Harmonizome dataset DISEASES Text-mining Gene-Disease Association Evidence Scores

A gastrointestinal system disease that involves inflammation of the peritoneum resulting from perforation of the gastrointestinal tract, which produces immediate chemical inflammation followed shortly by infection from intestinal organisms. Peritonitis can also result from appendicitis, diverticulitis, strangulating intestinal obstruction, pancreatitis, pelvic inflammatory disease, mesenteric ischemia, intraperitoneal blood, barium, or peritoneo-systemic shunts, drains, and dialysis catheters in the peritoneal cavity. The symptoms include abdominal pain and tenderness, fever, fluid in the abdomen, nausea, vomiting and low urine output. (Human Disease Ontology, DOID_8283)

Set type: disease
Association: gene-disease associations from automated text-mining of biomedical literature
Measurement: association by text-mining

Genes (317):
ALB, CRPPA, TNF, IL6, IL1B, CRP, USF2, MEFV, MPO, F2, C5AR1, CCL2, SELP, ICAM1, ITGAM, CXCL8, SELL, IL10, HMGB1, TLR4, MYD88, TLR2, SELE, CMKLR1, LBP,
CCL3, THYN1, B2M, ADA, ATP12A, NLRC4, ATP4A, TRAM1, BCKDHA, FN1, NOS2, PCNP, CD4, TF, CXCR2, ALOX5, SERPINC1, CARD17P, PLAT, ELANE, PLG, ITGAL, INS, RRBP1, AQP1,
F3, SELPLG, IL1A, ABRA, ALPG, ALPP, CCL13, ALPL, GPR32, HSF4, TGFB1, GOT1, NLRP3, TREM1, GOT2, CAT, MUCL1, GPR18, CXCL1, PLA2G1B, ANXA1, CSN1S1, CD79A, TBP, MMP9,
S100A9, CSF2, KLHL27, HTRA3, RRAGA, LYZ, RIPK2, TTR, PER1, PDZD11, COL3A1, VCAM1, CRCP, LOX, APOLD1, AZU1, KAT8, AVP, NOD2, CCL5, ITGB2, POMC, PIK3CG, KNG1, CCR2,
MIF, CD93, PLPP6, CTSG, CATSPER1, CXCL10, TNFRSF1A, RAET1E, PTH, HPR, IL2, CD40, SOD2, ITGA4, TREML1, PLAU, PAF1, ADAM17, PHF20, NFKBID, PLXNB2, QPCTL, CDSN, C1QTNF3, HP,
OR10K1, SLC36A4, PDP2, PIDD1, TLR9, PNMA2, PER2, REG1A, NLRP1, SERPINE1, CD40LG, SEPTIN4, ARAP3, DDN, NCAPD2, PLXNA4, CCDC110, CD47, FTH1, FTL, ESAM, LRRC38, CYGB, SST, VAMP8,
EIF2B5, EIF4G1, ANPEP, IL1R1, HRH4, ASMT, CD69, CNTFR, PLXNC1, FPR2, IL1RN, CXCL2, REN, ZNF10, C3, CALB2, LTF, EPO, ITGA2, PGP, TSPO, POLR3G, URI1, PLAC8, GABRD,
ALPI, NOS3, SPHK1, NCBP3, LTB4R, VEGFC, OCLN, SPG7, IFNG, F11, CTSB, SYK, HRH2, TXNL1, LEMD3, TRIM37, NDUFAB1, PLCG2, PTGS2, SUMF2, GABPA, LINS1, MC3R, PRTN3, DECR1,
STAT3, QRSL1, IL34, HGS, CD300A, VIP, AGER, TLR6, FRRS1L, CTSC, CR1, CCN2, TFPI, INPP5J, CD44, NEO1, CREG1, BCAT2, LHFPL5, IL22RA2, CXCR1, CCR5, GLB1, NUBPL, DUSP1,
CX3CR1, FRY, SELENOK, LEP, LCN2, CSF1, CCL22, NRF1, CCL18, CNR2, IL15, PTGS1, GAST, ASIP, DEPDC1, FOXRED1, GGT1, IL2RA, PDE1B, PPARG, AFP, CYTH1, COL1A2, CPA3, CLCF1,
CASP3, CSF1R, CLIC2, DAPK2, PANX1, DAPK3, RAPGEF1, TYROBP, RPS19, MMP2, SAA2, TOB1, FAM120A, CCL4, OPRK1, GUSB, SMPD1, VEGFA, TNFSF10, PRKCQ, NR3C1, RASGRP2, CD68, BMP2K, IRAK2,
GFER, P2RY6, PLXND1, GALNT1, CFL1, IL18, PPARGC1B, CXCL5, ESRP1, IL17A, CCL4L2, CPA4, FCGR1A, AOC3, CMA1, CCL4L1, HHAT, SCIN, TLR5, CEMIP, FASLG, CD209, CX3CL1, HCK, FGF2,
TBK1, IMMT, RAPH1, GZMB, AHSG, LYVE1, IFNAR1, GGT2P, RNF25, PRAMEF12, XPO4, SLC7A4, SLC23A2, NSF, PLA2G2A, ENGASE, TLR7
